Organism: Homo sapiens
Source: miEAA, miRTarBase mature

microRNAs (44):
hsa-miR-186-3p, hsa-miR-6088, hsa-miR-3151-5p, hsa-miR-1296-3p, hsa-miR-4489, hsa-miR-6511a-5p, hsa-miR-8082, hsa-miR-4534, hsa-miR-4421, hsa-miR-4708-3p, hsa-miR-150-5p, hsa-miR-384, hsa-miR-4770, hsa-miR-185-3p, hsa-miR-4795-5p, hsa-miR-6727-3p, hsa-miR-1289, hsa-miR-5699-3p, hsa-miR-6747-3p, hsa-miR-8055, hsa-miR-4708-5p, hsa-miR-4640-3p, hsa-miR-3198, hsa-miR-6514-5p, hsa-miR-4722-3p,
hsa-miR-6778-3p, hsa-miR-143-3p, hsa-miR-6817-3p, hsa-miR-4283, hsa-miR-3124-3p, hsa-miR-4294, hsa-miR-129-5p, hsa-miR-5571-3p, hsa-miR-6895-3p, hsa-miR-7110-3p, hsa-miR-6748-3p, hsa-miR-4309, hsa-miR-5585-3p, hsa-miR-4746-3p, hsa-miR-6873-3p, hsa-miR-4279, hsa-miR-1976, hsa-miR-7975, hsa-miR-3685

microRNA set: SCN2B
